Organism: Homo sapiens
Source: DisGeNET, all sources
Class: Disease or Syndrome

Score 0.1 to 0.3 (1):
TG

Score below 0.1, mostly text-mined (6):
- TPO (thyroid peroxidase)
- ACHE (acetylcholinesterase (Yt blood group))
- NKX2-1 (NK2 homeobox 1)
- TTF1 (transcription termination factor 1)
- DUOX2 (dual oxidase 2)
- DUOXA2 (dual oxidase maturation factor 2)

Disease: Congenital goiter
UMLS: C0349476
